Organism: Mus musculus
Source: Gene Ontology annotations (part 1 of 2)
Aspect: molecular function
Evidence codes: IBA biological aspect of ancestor; IDA direct assay; IEA electronic annotation; IGI genetic interaction; IMP mutant phenotype; IPI physical interaction; ISO sequence orthology; ISS sequence or structural similarity

Genes annotated directly (352):
- Ago1: enables, IDA PMID:22053081
- App: enables, IDA (has input Mme) PMID:15944124
- Arnt (aryl hydrocarbon receptor nuclear translocator): enables, IGI with UniProtKB:Q99814 PMID:9000051; IGI with Hif1a PMID:9113979; IGI with Epas1 PMID:9113979; IBA
- Arnt2: enables, IDA (has input Dbn1) PMID:14701734; IDA (has input Npas4) PMID:14701734; IDA PMID:8657146; IBA
- Arx (aristaless related homeobox): enables, IDA PMID:15930104; IEA; ISO
- Ascl5: enables, IMP PMID:30426815; IMP (has input Cdh1; occurs in ameloblast) PMID:30426815
- Atf2 (activating transcription factor 2): enables, IDA (part of positive regulation of protein phosphorylation; part of gene expression; part of positive regulation of transcription by RNA polymerase II) PMID:16405968; IEA; ISO
- Atf3: enables, IDA PMID:16644691; IBA; ISO; IEA
- Atf4: contributes to, IDA (has input Slc20a1) PMID:27812542; IDA (occurs in vascular associated smooth muscle cell) PMID:27812542; IDA (occurs in vascular associated smooth muscle cell; has input Slc20a2) PMID:27812542 | enables, IDA PMID:12749859; IDA (has input Tnfsf11) PMID:15724149; IMP PMID:15788408; IDA PMID:21768648; 1 more
- Atf6b (activating transcription factor 6 beta): contributes to, ISO | enables, IBA
- Atoh1: enables, IDA PMID:17826772
- Bach1: enables, IDA PMID:8887638; IBA; IEA
- Bach2: enables, IDA PMID:8887638; IBA; IEA
- Batf: enables, IDA PMID:22983707; IBA
- Bcl11b: enables, IDA (occurs in T cell; has input Il2) PMID:16809611; IBA
- Bcl6: enables, IDA (has input Ighe) PMID:10490661; IDA (has input Nfkb1) PMID:15611242; IDA (has input Fcer2a) PMID:9110977; IBA
- Bhlhe40 (basic helix-loop-helix family, member e40): enables, IDA PMID:15147242; IBA
- Bhlhe41: enables, IDA PMID:12657651; IDA PMID:15147242; IBA
- Blvra: enables, IDA (has input Tlr4) PMID:22042868
- Bmal1: enables, IDA PMID:15147242; IDA PMID:21113167; IDA PMID:21768648; IDA PMID:22894897; 5 more
- Bsx: enables, IDA PMID:17353277; IBA
- Carf: enables, IDA PMID:11832226; IBA
- Cc2d1a: enables, IDA (has input Htr1a) PMID:21155902; IBA
- Cc2d1b: enables, IDA (has input Htr1a) PMID:21155902; IBA
- Cdk9: enables, IDA PMID:21245044
- Cdx2 (caudal type homeobox 2): enables, IDA PMID:9512360; IDA PMID:9933478; IEA; ISO
- Cebpa: enables, IDA PMID:10233885; IBA; ISO; IEA
- Cebpb: contributes to, IDA (occurs in vascular associated smooth muscle cell; has input Slc20a1) PMID:27812542; IDA (occurs in vascular associated smooth muscle cell; has input Slc20a2) PMID:27812542 | enables, ISO; IEA
- Cebpd: enables, IDA PMID:15833715; IBA; ISO; IEA
- Cebpg: enables, IDA PMID:15833715; IBA
- Chd2 (chromodomain helicase DNA binding protein 2): enables, IMP PMID:22569126
- Chd7: enables, IDA PMID:23319608
- Ciart: enables, IDA PMID:24385426; IBA
- Clock: enables, IDA PMID:15147242; IDA PMID:19299583; IDA PMID:21113167; IDA PMID:21768648; 7 more
- Creb3l2: enables, IDA PMID:17178827
- Crem: enables, IDA PMID:23443664; IBA
- Cux1 (cut-like homeobox 1): enables, IDA (occurs in brain; has input Shh) PMID:18836447
- Cux2 (cut-like homeobox 2): enables, IDA PMID:15656993
- Dhx36: enables, IDA PMID:25611385; ISS; IEA; ISO
- Dhx9: enables, ISS; ISO
- Dlx3: enables, IDA (has input Krt32; has input Krt35; has input Hoxc13) PMID:18684741; IBA
- Dlx5: enables, IDA PMID:20843790; IBA
- Dmtf1: enables, IDA (has input Areg; has input Egr1) PMID:19816943; IBA
- E2f4: enables, IDA (has input Pola1) PMID:11004506; IDA (part of regulation of transcription by RNA polymerase II; part of UV-damage excision repair) PMID:19644500; IEA; IBA; 1 more
- E2f7: enables, IDA PMID:22180533; IEA; IBA
- E2f8: enables, IEA; IBA; ISO
- Ebf1 (early B cell factor 1): enables, IDA PMID:12446773; IDA PMID:22194471; IBA
- Ebf2: enables, IDA PMID:12139918; IBA
- Ebf3: enables, IDA PMID:12139918; IBA
- Egr1: enables, IDA PMID:20018936; IDA PMID:31467272; IBA; ISO; 1 more
- Egr2: enables, IDA (has input Hoxb2) PMID:8895582; IBA; IEA; ISO
- Elf1: enables, IDA PMID:16002702; IEA; ISO
- Elf3: enables, IDA PMID:11893733; IMP PMID:11893733
- Epas1: enables, IGI with Arnt (has input Epo) PMID:9113979
- Esrra: enables, IDA PMID:18234909; IDA (has input Spp1) PMID:18234909
- Esrrb: enables, IDA PMID:18662995; IMP PMID:27723719
- Etv2: enables, IDA PMID:12087183
- Etv6: enables, IDA PMID:17606295
- Ezh2: enables, IDA PMID:24137001
- Fezf1: enables, IDA PMID:20431123; IBA; IEA
- Fezf2: enables, IDA PMID:20431123; IBA; IEA
- Figla: enables, IDA PMID:9362457
- Fli1: enables, IDA PMID:17606295; IDA (has input Fli1) PMID:17962413; IDA (has input Gata2) PMID:17962413; IDA (has input Tal1) PMID:17962413
- Fos: enables, IDA PMID:11925568; IDA PMID:23980096; IBA; IEA; 1 more
- Fosb: enables, IDA PMID:12525489; IBA
- Fosl2: enables, IDA PMID:24464219; IBA
- Foxa1 (forkhead box A1): enables, IDA (has input Gcg) PMID:10049364; IBA; IEA; ISO
- Foxa2: enables, IDA PMID:12488434; IDA PMID:15485926; IDA (has input Gata4) PMID:15987774; IDA PMID:16912278; 2 more
- Foxc1: enables, IDA PMID:25808752; IBA
- Foxd1: enables, IDA PMID:13678594; IBA
- Foxf1: enables, IDA (has input Gata4) PMID:15987774; IBA
- Foxi1: enables, IDA PMID:16159312; IBA; IEA; ISO
- Foxj1: enables, IDA PMID:9096351; IBA
- Foxl2: enables, IDA PMID:12943993; IBA
- Foxo1: enables, IDA PMID:17090532; IBA
- Foxo3: enables, IDA PMID:17521387; IBA
- Foxp1: enables, IMP PMID:14701752; IBA
- Foxp2: enables, IMP PMID:14701752; IBA
- Foxp3: enables, IDA PMID:17377532; IBA
- Foxp4: enables, IMP PMID:14701752; IBA
- Foxq1 (forkhead box Q1): enables, IDA PMID:10896677; IBA
- Foxs1: enables, IDA PMID:18288644; IBA
- Fubp1: enables, IDA (occurs in brain; has input Shh) PMID:18836447
- Gabpa: enables, IDA (has input Pola1) PMID:11004506; IDA PMID:15361867; IEA; ISO
- Gata1: enables, IDA (has input Hbb) PMID:7896801; ISS; IBA; IEA; 1 more
- Gata2: enables, IDA (has input Fli1) PMID:17962413; IDA (has input Gata2) PMID:17962413; IDA (has input Tal1) PMID:17962413; IDA PMID:21245044; 2 more
- Gata3: enables, IDA (has input Il5) PMID:10549629; IDA PMID:20484821; IDA PMID:20636338; IBA; 2 more
- Gata4: enables, IDA (has input Gcg) PMID:15539431; IDA PMID:21029371; IBA; IEA
- Gata5: enables, IDA (has input Gata4) PMID:15987774; IBA; IEA
- Gata6: enables, IDA (has input Gata4) PMID:15987774; IDA (has input Wnt7b) PMID:16199866; IDA (has input Wnt2) PMID:16621466; IDA PMID:21350014; 2 more
- Gli1 (GLI-Kruppel family member GLI1): enables, IDA (has input Fgf15) PMID:15614767; IDA (has input Ccnd1) PMID:23740243; IBA
- Gli2: enables, IDA (has input Fgf15) PMID:15614767; IDA PMID:16880529; IDA (has input Bmp2) PMID:16880529; IBA
- Gli3 (GLI-Kruppel family member GLI3): enables, ISO; IBA; IEA
- Glis3: enables, IDA PMID:14500813; IDA PMID:18263616; IDA PMID:19264802; IBA
- Gm614: enables, IDA PMID:33193409
- Gmeb1: enables, IDA PMID:10692587; IBA; IEA; ISO
- Grhl3: enables, IDA PMID:12666198; IDA (has input Tgm1) PMID:15831758; IBA
- Gsc: enables, IDA (has input Gsc) PMID:9417125; IBA
- Gsx1: enables, IDA PMID:11731616; IBA
- Hcfc1 (host cell factor C1): enables, IDA (occurs in brain; has input Shh) PMID:18836447
- Hdac2: enables, IDA PMID:24137001; IDA PMID:28053041
- Hdac5: enables, IDA PMID:20181743; ISO
- Helt: enables, IDA PMID:14764602; IBA
- Hes1: enables, IEA
- Hes3: enables, IMP PMID:10858455; IBA
- Hesx1: enables, IDA PMID:17445765; IBA; IEA; ISO
- Heyl: enables, IDA PMID:21259317; IBA
- Hif1a (hypoxia inducible factor 1, alpha subunit): enables, IDA (occurs in epithelial cell of proximal tubule) PMID:25587068; IGI with Arnt (has input Epo) PMID:9113979; IEA; ISO
- Hinfp: enables, IDA PMID:14752047; IBA
- Hmga1: enables, IDA (occurs in nucleus) PMID:19389484; IDA PMID:22207709
- Hnf1a: enables, IDA PMID:11287626; IDA PMID:22589549; IBA
- Hnf4a: enables, IDA PMID:22589549; IEA; IBA
- Hnf4g (hepatocyte nuclear factor 4, gamma): enables, IEA; IBA; ISO
- Hnrnpu: enables, IDA PMID:18332112
- Hoxa13: enables, IMP (has input Bmp2) PMID:15342482; IMP (has input Bmp7) PMID:15342482; IBA
- Hoxa2: enables, IDA PMID:15634706; IBA
- Hoxa9: enables, IMP PMID:10082572; IBA
- Hoxb1: contributes to, IDA (has input Hoxb2) PMID:9242495 | enables, IEA; ISO
- Hoxb3: enables, IDA PMID:21320481; IBA; IEA; ISO
- Hoxb5: enables, IDA PMID:12897140; IBA
- Hoxd13: enables, IDA PMID:16314414; IBA
- Hsf1: enables, IDA PMID:18434628; IBA; IEA; ISO
- Hsf2: enables, IDA PMID:18434628; IBA; IEA; ISO
- Ikzf1: enables, IDA (has input Pomc) PMID:15841184; IDA PMID:21245044; IBA
- Irx3: enables, IDA (occurs in cardiac Purkinje fiber; has input Gja5) PMID:21825130; IBA
- Jdp2: enables, IDA PMID:11231009; IBA
- Jun: enables, IDA PMID:12646564; IBA; IEA; ISO
- Junb: enables, IMP PMID:11818961; IBA
- Jund: enables, IDA PMID:10837920; IMP PMID:2504580; IBA
- Kcnip3: enables, IDA PMID:11792319; IBA; IEA; ISO
- Kdm1a: enables, IDA PMID:28053041
- Kdm2b: enables, IDA PMID:21245044
- Kdm6a: enables, IDA PMID:22949634; IBA; IEA
- Klf1: enables, IDA (has input Cdkn2c) PMID:17442339; IBA; ISO
- Klf13: enables, IDA PMID:10642511; IBA
- Klf16: enables, IDA PMID:11390978; IBA
- Klf17: enables, IDA PMID:19801974; IBA
- Klf4: enables, IDA (has input Tert; occurs in embryonic stem cell) PMID:22723415; IBA; IEA; ISO
- Klf5 (Kruppel-like transcription factor 5): enables, IDA PMID:27743478; IGI with Myod1 PMID:27743478; IGI with Myod1, Mef2a PMID:27743478; IGI with Mef2a PMID:27743478; 3 more
- Lef1: enables, IDA PMID:12244173; IDA (has input Dll1) PMID:15545629; IDA (occurs in hair follicle; has input Dlx3) PMID:18684741; IDA PMID:20371816; 1 more
- Lhx2: enables, IMP PMID:28053041; IMP (has input NCBI_Gene:1081) PMID:7513049
- Mafa: enables, IDA PMID:12368292; IBA
- Mafb: enables, IMP PMID:12701106; IBA
- Mafg: enables, IDA (has input Mafg) PMID:15574414; IBA
- Max: enables, IDA PMID:8521822
- Maz: enables, IDA (has input Rag2) PMID:15094381; IBA; IEA; ISO
- Mecom: enables, IDA (has input Gata2) PMID:15889140; IBA
- Med12 (mediator complex subunit 12): enables, IDA (has input Egr2) PMID:23575864
- Mef2a: enables, IMP PMID:12379849; IDA PMID:22194471; IDA PMID:9430690; IBA; 2 more
- Mef2b: enables, IDA PMID:8668199; IBA; ISO
- Mef2c: enables, IDA (has input Hcn4) PMID:19477969; IDA PMID:20181743; IDA PMID:7760790; IDA PMID:8668199; 1 more
- Mef2d: enables, IDA PMID:7760790; IBA
- Meis1: enables, IDA (has input Pax6) PMID:12183364; IDA PMID:15465489; IDA (has input Krt19) PMID:17056599; IDA PMID:19799567; 3 more
- Meox1 (mesenchyme homeobox 1): enables, IDA PMID:15024065; IDA PMID:19520072; IBA
- Mesp1: enables, IDA PMID:18297060; IBA
- Mesp2: enables, IDA PMID:15902259; IBA
- Mir208b: enables, IDA PMID:24137001
- Mitf: enables, IDA PMID:15716956; IDA PMID:23980096; IBA; IEA; 1 more
- Mixl1: enables, IDA PMID:19038793; IDA PMID:22164283; IBA
- Mkx (mohawk homeobox): enables, IDA PMID:22923612; IBA
- Mlxipl: enables, IDA PMID:11230181
- Msc: enables, IDA PMID:9892671; IEA
- Msx2: enables, IDA PMID:20843790; ISO
- Mta1 (metastasis associated 1): enables, IDA PMID:24089055; ISO
- Mtf1: enables, IDA PMID:18605988; IBA; IEA; ISO
- Myb: enables, IDA PMID:12244173; IBA; IEA; ISO
- Myc: enables, IDA PMID:18625840; IBA; ISO
- Myef2: enables, IDA PMID:7539003
- Myod1: enables, IDA PMID:11714687; IBA
- Myog: enables, IDA (has input Cav3) PMID:10835421; IDA (has input Barx2) PMID:12486129; IDA (has input Srpk3) PMID:16140986; IDA PMID:17531403; 2 more
- Mypop: enables, IDA PMID:15615774; IMP PMID:15615774; IBA
- Nanog: enables, IDA PMID:21062744; IBA
- Ncoa2: enables, IDA PMID:24550004
- Neurod1: enables, IDA PMID:11981044
- Neurod6: enables, IDA PMID:12562512
- Neurog3: enables, IDA PMID:16511571; IEA; ISO
- Nfat5: enables, IEA; IBA; ISO
- Nfatc1: enables, IDA PMID:15304486; IDA PMID:18625840; IBA
- Nfatc2: enables, IDA (has input Egr3) PMID:10755616; IDA PMID:12453415; IDA (has input Ghrh) PMID:15319455; IDA (has input Il2) PMID:8235597; 2 more
- Nfatc4: enables, IDA PMID:12796475; IDA PMID:16644691; IDA (occurs in fibroblast; has input Tnf) PMID:17242187; IBA
- Nfe2l1: enables, IDA PMID:10037736; IEA; IBA; ISO
- Nfe2l2: enables, IDA PMID:10037736; IEA; IBA
- Nfe2l3: enables, IMP PMID:15385560; IEA; IBA
- Nfib: enables, IDA PMID:29106906; IBA; IEA; ISO
- Nfil3: enables, IDA (has input Il13) PMID:21460847; IEA
- Nfix: enables, IDA PMID:27880909; IBA
- Nfkb1: enables, IDA (occurs in granulocyte) PMID:15845452; IDA PMID:15944286; IDA (has input Gata3) PMID:16081776; IBA; 3 more
- Nfkbiz: enables, IDA PMID:20383124
- Nfya: contributes to, IEA; ISO | enables, IDA PMID:15601870; IDA PMID:24030830
- Nfyb: contributes to, IBA; IEA; ISO | enables, ISO
- Nfyc: contributes to, IEA; ISO | enables, IDA PMID:15601870
- Nhlh2 (nescient helix loop helix 2): enables, IDA (has input Ndn) PMID:15470499; IBA
- Nkx2-1: enables, IDA PMID:22356123; IBA
- Nkx2-5: enables, IDA PMID:8887666; ISS; IBA; IEA; 1 more
- Nkx3-1: enables, ISS; IBA; IEA; ISO
- Nkx3-2 (NK3 homeobox 2): enables, IDA PMID:15703179; IBA
- Nkx6-2: enables, IDA PMID:8096811; IBA
- Nobox: enables, IDA PMID:16997917; IDA (has input Pou5f1) PMID:17494914; IDA (has input Nlrp4c) PMID:17494914; IDA (has input Nlrp14) PMID:17494914; 5 more
- Npas2: enables, ISS; IBA
- Npas4: enables, IDA (has input Dbn1) PMID:14701734; IDA (has input Npas4) PMID:14701734; IDA PMID:22194569; IEA; 1 more
- Nr1d2: enables, IDA (has input NCBI_Gene:24177) PMID:11058961; IBA; IEA; ISO
- Nr1h3 (nuclear receptor subfamily 1, group H, member 3): enables, IDA (has input Akr1b7) PMID:14739254; IDA (has input Abcg1) PMID:15319426; IDA PMID:9013544; IBA
- Nr2c1: enables, IDA PMID:9369481; IBA
- Nr2e1: enables, IDA (has input Pten) PMID:16702404; IDA (has input Plce1) PMID:16702404; IBA
- Nr2f6: enables, IDA PMID:12690040; IBA
- Nr4a2: enables, IDA (occurs in neuron) PMID:19515692; IBA; ISO
- Nr4a3 (nuclear receptor subfamily 4, group A, member 3): enables, IDA PMID:21868379; IBA
- Nr5a1: enables, IDA (has input Fshb) PMID:12730328; IDA (has input Cga) PMID:14726490; IDA (has input Vnn1) PMID:15590666; IDA PMID:19389484; 1 more
- Nr5a2: enables, IDA PMID:12456679; IDA (has input Pou5f1) PMID:15831456; IDA PMID:19389484; IBA
- Nr6a1: enables, IDA (has input Pou5f1) PMID:11702949; IDA (has input Pou5f1) PMID:16166633; IDA (has input Nanog) PMID:16166633; IMP PMID:9099702
- Nrf1: enables, ISS; IBA; ISO
- Nrl: enables, ISS; IBA; IEA; ISO
- Nsd1: enables, ISO PMID:20837538
- Onecut1: enables, IDA (has input Pdx1) PMID:11944891; IDA (has input Mitf) PMID:11944891; IDA (has input Hnf4a) PMID:11944891; IDA (has input Gck) PMID:11944891; 3 more
- Onecut2: enables, IDA (has input Pdx1) PMID:11944891; IDA (has input Mitf) PMID:11944891; IDA (has input Gck) PMID:11944891; IDA (has input Foxa2) PMID:11944891; 4 more
- Ovol1: enables, IDA PMID:17311813; IBA
- Patz1 (POZ (BTB) and AT hook containing zinc finger 1): enables, IDA (has input Ce2) PMID:16491076; IBA
- Pax1: enables, IMP (has input Nkx3-2) PMID:12490554; IBA
- Pax2: enables, IDA PMID:11731455; IBA
- Pax4 (paired box 4): enables, IDA PMID:15930104; IBA
- Pax5: enables, IDA PMID:12244173; IBA
- Pax6: enables, IDA PMID:12756174; IDA PMID:20592023; IBA; ISO; 1 more
- Pax8 (paired box 8): enables, ISS; IBA; ISO; IEA
- Pbx1: enables, IDA (has input Fshb) PMID:14764653; IDA (has input Tlx1) PMID:15944191; IDA PMID:19799567; IBA
- Pbx3: enables, IDA PMID:15466398; IBA
- Pdx1 (pancreatic and duodenal homeobox 1): enables, IDA PMID:12368292; IDA (has input Ins2) PMID:12972592; IDA PMID:14704343; IDA (has input Gip) PMID:15486225; 2 more
- Per2: enables, IDA PMID:21768648
- Pitx1: enables, IDA PMID:8675014; IBA
- Pitx3: enables, IDA PMID:11299318; IBA
- Pknox1: enables, IDA PMID:10381567; IDA (has input Fshb) PMID:14764653; IGI with Pbx1 (has input Pax6) PMID:17049510; IBA
- Pou2f2: enables, IDA PMID:11937630; IBA
- Pou3f2: enables, IDA PMID:15465489; IBA
- Pou4f1: enables, IDA PMID:12810599; IDA PMID:17196582; IDA PMID:20096094; IBA
- Pou5f1 (POU domain, class 5, transcription factor 1): enables, IDA PMID:12615074; IDA (has input Fbxo15) PMID:12665572; IGI with Sox15 (has input Fbxo15) PMID:15863505; IGI with Sox15 (has input Fgf4) PMID:15863505; 3 more
- Ppara: enables, IDA PMID:12015306; IDA (has input Gpd1) PMID:15232616; IBA; IEA; 1 more
- Pparg: enables, IDA (occurs in adipocyte; has input Gpd1) PMID:15232616; IDA PMID:15681609; IDA PMID:22207709; IBA; 1 more
- Prdm15: enables, IDA PMID:28740264
- Prdm4: enables, IMP (has input Bahcc1) PMID:23918801
- Prop1: enables, IDA PMID:16678101; IBA
- Prox1: enables, IDA PMID:23723244; IBA
- Prrx1: enables, IDA (has input Sp7) PMID:20683885; IBA; IEA
- Ptf1a: enables, IEA; ISO PMID:1840677
- Rad23b: enables, IDA PMID:25901318
- Rbbp4: enables, IDA PMID:28053041
- Rbl2: enables, IDA (part of regulation of transcription by RNA polymerase II; part of UV-damage excision repair) PMID:19644500
- Rbmxl1: enables, IDA PMID:17188681; IDA PMID:19403048; ISO
- Rbpj: enables, IDA PMID:17658279; IEA; IBA; ISO

GO term: RNA polymerase II cis-regulatory region sequence-specific DNA binding
Binding to a specific upstream regulatory DNA sequence (transcription factor recognition sequence or binding site) located in cis relative to the transcription start site (i.e., on the same strand of DNA) of a gene transcribed by RNA polymerase II.
Identifier: GO:0000978
Parent terms: is a RNA polymerase II transcription regulatory region sequence-specific DNA binding; is a cis-regulatory region sequence-specific DNA binding
Child terms with annotated genes: serum response element binding (1); sterol response element binding (3); estrogen response element binding (11); cAMP response element binding (13); carbohydrate response element binding (1); retinoic acid-responsive element binding (7); RNA polymerase II cis-regulatory region sequence-specific DNA binding, bending (1); vitamin D response element binding (3); E-box binding (60); N-box binding (1)
